# sarcoma

Organism: Mus musculus
Source: Alliance of Genome Resources disease annotations
Evidence codes: IEA electronic annotation

A cell type cancer that has material basis in abnormally proliferating cells derives from embryonic mesoderm.

Associated genes (32):
- Adss1 (adenylosuccinate synthase 1): marker via orthology, IEA based on Adss1 (Rno)
- Adss2 (adenylosuccinate synthase 2): marker via orthology, IEA based on Adss2 (Rno)
- Agps (alkylglycerone phosphate synthase): implicated via orthology, IEA based on Agps (Rno)
- Atrx (ATRX, chromatin remodeler): marker via orthology, IEA based on ATRX (Hsa)
- Ccl2 (C-C motif chemokine ligand 2): marker via orthology, IEA based on Ccl2 (Rno)
- Ccng1 (cyclin G1): implicated via orthology, IEA based on CCNG1 (Hsa)
- Cdkn1a (cyclin dependent kinase inhibitor 1A): marker via orthology, IEA based on CDKN1A (Hsa)
- Ctnnb1 (catenin beta 1): marker via orthology, IEA based on CTNNB1 (Hsa)
- Dpyd (dihydropyrimidine dehydrogenase): implicated via orthology, IEA based on Dpyd (Rno)
- Egfr (epidermal growth factor receptor): marker via orthology, IEA based on EGFR (Hsa)
- Erbb3 (erb-b2 receptor tyrosine kinase 3): marker via orthology, IEA based on ERBB3 (Hsa)
- Erbb4 (erb-b2 receptor tyrosine kinase 4): marker via orthology, IEA based on ERBB4 (Hsa)
- Fus (fused in sarcoma): marker via orthology, IEA based on FUS (Hsa)
- Hif1a (hypoxia inducible factor 1, alpha subunit): marker via orthology, IEA based on HIF1A (Hsa)
- Hspb1 (heat shock protein family B (small) member 1): implicated via orthology, IEA based on HSPB1 (Hsa)
- Kdr (kinase insert domain protein receptor): marker via orthology, IEA based on KDR (Hsa)
- Kit (Kit proto-oncogene receptor tyrosine kinase): marker via orthology, IEA based on KIT (Hsa)
- Knl1 (kinetochore scaffold 1): implicated via orthology, IEA based on KNL1 (Hsa)
- Kras (Kras proto-oncogene, GTPase): implicated via orthology, IEA based on Kras (Rno)
- Mdm2 (MDM2 proto-oncogene): implicated via orthology, IEA based on MDM2 (Hsa)
- Met (met proto-oncogene, receptor tyrosine kinase): marker via orthology, IEA based on MET (Hsa)
- Nos3 (nitric oxide synthase 3, endothelial cell): marker via orthology, IEA based on NOS3 (Hsa)
- Nras (Nras proto-oncogene, GTPase): implicated via orthology, IEA based on Nras (Rno)
- Pcna (proliferating cell nuclear antigen): marker via orthology, IEA based on PCNA (Hsa)
- Pdhx (pyruvate dehydrogenase complex, component X): implicated via orthology, IEA based on PDHX (Hsa)
- Ptprb (protein tyrosine phosphatase receptor type B): implicated via orthology, IEA based on PTPRB (Hsa)
- Rb1 (RB transcriptional corepressor 1): marker via orthology, IEA based on RB1 (Hsa)
- Rhob (ras homolog family member B): implicated via orthology, IEA based on Rhob (Rno)
- Slc6a14 (solute carrier family 6 (neurotransmitter transporter), member 14): marker via orthology, IEA based on Slc6a14 (Rno)
- Srebf2 (sterol regulatory element binding factor 2): implicated via orthology, IEA based on SREBF2 (Hsa)
- Tfrc (transferrin receptor): marker via orthology, IEA based on TFRC (Hsa)
- Trp53 (transformation related protein 53): marker via orthology, IEA based on TP53 (Hsa) | implicated via orthology, IEA based on Tp53 (Rno); IEA based on TP53 (Hsa)

Further genes annotated to more specific terms (139):
Lzic, Kdm3a, Gpc3, Brca2, Nlrp2, Kiss1, Cdc5lrt8, Alppl2, Ssxb13, Ddit3, Pax3, Dicer1, Sall4, Pramel13, Il6, Mei1, Msh2, Mlh1, Ccr2, Cdkn2b, Cdc5l, Cdc42, Ddr1, Ppargc1a, Dnd1,
Fgf8, Fgf2, Tert, Creb1, Ssxb6, Pdgfb, Ezh2, Mir494, Serpinf1, Pax7, Cdc5lrt7, Il3, Ssxb8, Nme1, Cdc5lrt5, Med12, Mtor, Ssxb9, Efemp2, Ssxb14, Myc, Pik3ca, Ang4, Tesl1, Ssxa1,
Slc67a1, Smad2, Chi3l1, Ssxb15, Cxcr4, Ang2, Pdgfra, Grtp1, Cga, Stat3, Ang6, Igf2, H19, Kir3dl2, Cad, Cited2, Il22, Xrn2, Pgm1, Ssxb3, Ang, Ang3, Timp3, Ext1, Msh6,
Rac1, E2f1, Ang5, Cdc5lrt9, Mir155, Angpt2, Pth, Ewsr1, Cdc5lrt4, Cdc5lrt10, Smarcb1, Cdc5lrt6, Aspscr1, Eftud2, Insr, Pgm3, Alpl, Afp, Ssxb10, Ssxb16, Foxo1, Bptf, Hsd17b10, Tes, Nob1,
Kcnn4, Pitx2, Ss18, Tymp, Tbc1d10a, Col2a1, Col1a1, Cbl, Flt1, Cdkn2a, Chek2, Akap12, Tnfrsf1a, Fgfr3, Alpi, Nme2, Khdc3, Ercc1, Fgfr2, Foxo3, Kir3dl1, Mmp2, Akp3, Top6bl, Nr4a3,
Wnt2b, Cdc5lrt1, Mthfr, Amhr2, Egr1, Gstm5, Bax, Ssxb1, Tbc1d10c, Ssxb5, Mxi1, Pdgfrb, Vegfa, Taf15

Identifier: DOID:1115
Synonyms: connective and soft tissue neoplasm; sarcomas; tumor of soft tissue and skeleton
Parent terms: is a cell type cancer; is a Connective and Soft Tissue Neoplasms
Child terms with annotated genes: angiosarcoma (7); bone sarcoma (48); malignant fibrous histiocytoma (2); leiomyosarcoma (8); central nervous system sarcoma (1); breast sarcoma (3); germ cell and embryonal cancer (45); fibrosarcoma (6); Ewing sarcoma (5); liposarcoma (4); muscle cancer (16); carcinosarcoma (3); alveolar soft part sarcoma (1); uterine corpus sarcoma (2); endometrial stromal tumor (1); synovial sarcoma (14); epithelioid sarcoma (1); Kaposi's sarcoma (7); myeloid sarcoma (3); undifferentiated sarcoma (2)
